microRNA set: nucleotide-binding oligomerization domain containing signaling pathway (GO:0070423)
Species: Homo sapiens
Database: miEAA, GO Annotations indirect mature

microRNAs (211):
hsa-miR-6817-3p hsa-miR-522-5p hsa-miR-6808-5p hsa-miR-541-5p hsa-miR-18a-5p hsa-miR-548am-3p hsa-miR-143-3p hsa-miR-5692a hsa-miR-519b-5p hsa-miR-548au-3p hsa-miR-3140-5p hsa-miR-4756-5p hsa-miR-519d-3p hsa-miR-5011-5p hsa-let-7a-5p hsa-miR-449c-5p hsa-miR-5582-3p hsa-miR-19a-5p hsa-miR-646 hsa-miR-6781-3p hsa-miR-6834-5p hsa-miR-627-3p hsa-miR-425-5p hsa-let-7e-5p hsa-miR-4789-5p
hsa-miR-335-3p hsa-miR-1226-5p hsa-miR-1200 hsa-miR-324-3p hsa-miR-3658 hsa-miR-4659b-3p hsa-miR-8055 hsa-miR-7110-3p hsa-miR-4635 hsa-miR-6511a-5p hsa-miR-6507-5p hsa-miR-664b-3p hsa-miR-579-3p hsa-miR-7106-5p hsa-miR-875-5p hsa-miR-20b-5p hsa-miR-548j-3p hsa-miR-3914 hsa-miR-130b-3p hsa-miR-5589-3p hsa-miR-6837-3p hsa-miR-182-5p hsa-miR-765 hsa-miR-8068 hsa-miR-126-5p
hsa-miR-4301 hsa-miR-6740-3p hsa-miR-145-5p hsa-miR-302c-5p hsa-miR-26b-5p hsa-miR-6744-3p hsa-miR-34a-5p hsa-miR-625-3p hsa-miR-412-3p hsa-miR-942-5p hsa-miR-485-5p hsa-miR-4775 hsa-miR-573 hsa-miR-603 hsa-miR-27b-3p hsa-miR-940 hsa-miR-518f-5p hsa-miR-523-5p hsa-miR-125a-5p hsa-miR-130a-5p hsa-miR-378a-5p hsa-miR-21-5p hsa-miR-197-3p hsa-miR-103a-3p hsa-miR-3149
hsa-miR-4709-3p hsa-miR-586 hsa-miR-302a-5p hsa-miR-548aj-3p hsa-miR-4524b-5p hsa-miR-384 hsa-miR-362-5p hsa-miR-3688-3p hsa-miR-17-5p hsa-miR-599 hsa-miR-2278 hsa-miR-6754-5p hsa-miR-4528 hsa-miR-10a-5p hsa-miR-16-5p hsa-miR-6754-3p hsa-miR-580-5p hsa-miR-7975 hsa-miR-605-5p hsa-miR-526a-5p hsa-miR-27a-3p hsa-miR-548ah-3p hsa-miR-15b-5p hsa-miR-23b-3p hsa-miR-922
hsa-miR-374a-5p hsa-miR-7154-3p hsa-miR-188-3p hsa-miR-6804-5p hsa-miR-6833-3p hsa-miR-518e-5p hsa-miR-23c hsa-miR-8485 hsa-miR-503-5p hsa-miR-6875-3p hsa-miR-5580-3p hsa-miR-1304-5p hsa-miR-3143 hsa-miR-6769a-3p hsa-miR-6734-5p hsa-miR-181b-5p hsa-miR-505-3p hsa-miR-543 hsa-miR-216a-3p hsa-miR-3679-3p hsa-miR-1321 hsa-miR-1295b-3p hsa-miR-892b hsa-miR-211-3p hsa-miR-6832-5p
hsa-miR-153-5p hsa-miR-3156-3p hsa-miR-4757-5p hsa-miR-659-5p hsa-miR-411-5p hsa-miR-4735-5p hsa-miR-4751 hsa-miR-3671 hsa-miR-93-5p hsa-miR-4524a-5p hsa-miR-6893-5p hsa-miR-214-5p hsa-miR-141-5p hsa-miR-24-3p hsa-miR-106b-5p hsa-miR-4667-3p hsa-miR-15a-5p hsa-miR-3941 hsa-miR-877-3p hsa-miR-128-3p hsa-miR-6872-3p hsa-miR-23a-3p hsa-miR-329-3p hsa-miR-20a-5p hsa-miR-500a-5p
hsa-miR-19b-3p hsa-miR-3616-5p hsa-miR-1252-5p hsa-miR-545-3p hsa-miR-3185 hsa-miR-519c-5p hsa-miR-2682-5p hsa-miR-607 hsa-miR-6887-3p hsa-miR-5700 hsa-miR-1178-5p hsa-miR-1236-3p hsa-miR-1245b-5p hsa-miR-3681-3p hsa-miR-5571-3p hsa-miR-6873-3p hsa-miR-4441 hsa-miR-29a-3p hsa-miR-6845-3p hsa-miR-1324 hsa-miR-519a-5p hsa-miR-320a-3p hsa-miR-195-5p hsa-miR-5696 hsa-miR-3685
hsa-miR-497-5p hsa-miR-518d-5p hsa-miR-3142 hsa-miR-548aq-3p hsa-miR-6826-3p hsa-miR-362-3p hsa-miR-4729 hsa-miR-4270 hsa-miR-3667-3p hsa-miR-520c-5p hsa-miR-4768-5p hsa-miR-590-3p hsa-miR-2682-3p hsa-miR-4739 hsa-miR-6795-3p hsa-miR-4777-5p hsa-miR-1305 hsa-miR-548ae-3p hsa-miR-127-5p hsa-miR-29b-3p hsa-miR-1910-3p hsa-miR-19a-3p hsa-miR-34b-5p hsa-miR-125b-5p hsa-miR-3166
hsa-miR-1250-3p hsa-miR-424-5p hsa-miR-4659a-3p hsa-miR-5093 hsa-miR-6796-3p hsa-miR-107 hsa-miR-4670-3p hsa-miR-520g-5p hsa-miR-5587-5p hsa-miR-548x-3p hsa-miR-6838-5p
